Set: Diseases of the larynx and vocal cords
Species: Homo sapiens
Database: Enrichr library PheWeb 2019
Set type: genes mapped to variants associated with a trait
Resource: http://pheweb.sph.umich.edu/

Genes (23):
- IL2RA (interleukin 2 receptor subunit alpha)
- SETBP1 (SET binding protein 1)
- ALPK2 (alpha kinase 2)
- CCSER2 (coiled-coil serine rich protein 2)
- PLPPR1 (phospholipid phosphatase related 1)
- NENF (neudesin neurotrophic factor)
- DLG2 (discs large MAGUK scaffold protein 2)
- SETD3 (SET domain containing 3, actin N3(tau)-histidine methyltransferase)
- NR4A2 (nuclear receptor subfamily 4 group A member 2)
- USP9X (ubiquitin specific peptidase 9 X-linked)
- PCDH7 (protocadherin 7)
- PIK3C3 (phosphatidylinositol 3-kinase catalytic subunit type 3)
- LMTK2 (lemur tail kinase 2)
- TRAF3IP2 (TRAF3 interacting protein 2)
- SH3PXD2A (SH3 and PX domains 2A)
- C8orf48 (chromosome 8 open reading frame 48)
- SLITRK6 (SLIT and NTRK like family member 6)
- ADGRB3 (adhesion G protein-coupled receptor B3)
- NFIB (nuclear factor I B)
- KALRN (kalirin RhoGEF kinase)
- PIN4 (peptidylprolyl cis/trans isomerase, NIMA-interacting 4)
- PIK3CG (phosphatidylinositol-4,5-bisphosphate 3-kinase catalytic subunit gamma)
- OSTF1 (osteoclast stimulating factor 1)
